negative regulation of locomotion
Homo sapiens, Harmonizome dataset GO Biological Process Annotations 2023

Any process that stops, prevents, or reduces the frequency, rate or extent of locomotion of a cell or organism. (Gene Ontology, GO_0040013)

Link: http://amigo.geneontology.org/amigo/term/GO_0040013
Set type: biological process
Association: gene-biological process associations from curated gene annotations
Measurement: association by literature curation

Genes (13):
CCDC125, CRK, DUSP3, ELANE, FBLN1, FRMD5, GATA3, PIN1, PTPN2, SPINT2, SPOCK3, TACSTD2, WAS
